Organism: Homo sapiens
Source: DisGeNET, all sources
Class: Disease or Syndrome

Score below 0.1, mostly text-mined (16):
- TKT (transketolase)
- SLC19A3 (solute carrier family 19 member 3)
- APP (amyloid beta precursor protein)
- HIF1A (hypoxia inducible factor 1 subunit alpha)
- SLC19A2 (solute carrier family 19 member 2)
- BNIP3 (BCL2 interacting protein 3)
- CHAT (choline O-acetyltransferase)
- JAK2 (Janus kinase 2)
- MAOB (monoamine oxidase B)
- PSEN1 (presenilin 1)
- SLC22A1 (solute carrier family 22 member 1)
- HNF1A (HNF1 homeobox A)
- WFS1 (wolframin ER transmembrane glycoprotein)
- BECN1 (beclin 1)
- PDP1 (pyruvate dehydrogenase phosphatase catalytic subunit 1)
- SLC35F3 (solute carrier family 35 member F3)

Disease: Beriberi
UMLS: C0005122
